# Plagiocephaly, Nonsynostotic

Organism: Rattus norvegicus
Source: Rat Genome Database disease ontology annotations
Evidence codes: ISO sequence orthology

A deformity of the SKULL that is not due to bone fusion (SYNOSTOSIS), such as craniosynostoses, and is characterized by an asymmetric skull and face. It is observed with an increased frequency in INFANTS after the adoption of supine sleeping recommendations to prevent SUDDEN INFANT DEATH SYNDROME.

Genes annotated directly (1):
- Fgfr2 (fibroblast growth factor receptor 2): ISO from CTD PMID:9152842

Identifier: DOID:9008082
Synonyms: Deformational Plagiocephalies; Deformational Plagiocephaly; Positional Plagiocephalies; Positional Plagiocephaly
Parent terms: is a Plagiocephaly
